# antimicrobial humoral immune response mediated by antimicrobial peptide

Organism: Drosophila melanogaster
Source: Gene Ontology annotations
Aspect: biological process
Evidence codes: IDA direct assay

An immune response against microbes mediated by anti-microbial peptides in body fluid.

Genes annotated directly (1):
- Drs (Drosomycin): involved in, IDA PMID:18212107

Further genes annotated to more specific terms (2):
pkaap Rab11

Identifier: GO:0061844
Synonyms: antimicrobial peptide-mediated antimicrobial humoral response
Parent terms: is a antimicrobial humoral response
Child terms with annotated genes: antimicrobial peptide production (2)
